Organism: Gallus gallus
Source: Gene Ontology annotations
Aspect: biological process
Evidence codes: ISS sequence or structural similarity

Genes annotated directly (2):
- HIPK2 (homeodomain interacting protein kinase 2): involved in, ISS
- TXN (thioredoxin): involved in, ISS

Further genes annotated to more specific terms (2):
- GATA3 (GATA binding protein 3)
- POU4F1 (POU class 4 homeobox 1)

GO term: positive regulation of DNA binding
Any process that increases the frequency, rate or extent of DNA binding. DNA binding is any process in which a gene product interacts selectively with DNA (deoxyribonucleic acid).
Identifier: GO:0043388
Synonyms: up regulation of DNA binding; up-regulation of DNA binding; upregulation of DNA binding
Parent terms: is a positive regulation of binding; is a regulation of DNA binding
Child terms with annotated genes: positive regulation of transcription regulatory region DNA binding (2)
